GO term: NAD-dependent protein lysine deacetylase activity
Species: Xenopus tropicalis
Database: Gene Ontology annotations
Description: Catalysis of the reaction: N(6)-acetyl-L-lysyl-[protein] + NAD+ + H2O = L-lysyl-[protein] + 2''-O-acetyl-ADP-D-ribose + nicotinamide. This reaction transfers an acetyl group from a protein to NAD, producing nicotinamide.
Identifier: GO:0034979
Synonyms: NAD(+)-dependent protein deacetylase
Parent terms: is a NAD-dependent protein lysine deacylase activity
Child terms with annotated genes: histone deacetylase activity, NAD-dependent (6)
Aspect: molecular function
Evidence codes: IEA electronic annotation

Genes annotated directly: enables, IEA (6):
- sirt7 (sirtuin 7)
- sirt4 (sirtuin 4)
- sirt1 (sirtuin 1)
- sirt6 (sirtuin 6)
- sirt5 (sirtuin 5)
- sirt2 (sirtuin 2)

Further genes annotated to more specific terms (2):
sirt3, sirt3.2
